mmu-miR-452-5p
Mus musculus, DIANA-TarBase v9

Targets supported by HITS-CLIP (15):
Erhrt-ps F2r Fbxw2 Golt1b Kif5b Lzts3 Myc Plagl2 Sema4b Sik2 Srpk1 Stk39 Tnrc6a Vps50 Zfp770
